Set: bronchioloalveolar
Species: Homo sapiens
Database: Harmonizome dataset GeneRIF Biological Term Annotations
Set type: biological term
Association: gene-biological term associations from literature-supported statements describing functions of genes
Measurement: association by literature curation

Genes (24):
- TP63 (tumor protein p63)
- SLC7A5 (solute carrier family 7 member 5)
- CDKN2A (cyclin dependent kinase inhibitor 2A)
- NKX2-1 (NK2 homeobox 1)
- MUC1 (mucin 1, cell surface associated)
- PTK2 (protein tyrosine kinase 2)
- VEGFA (vascular endothelial growth factor A)
- CYP19A1 (cytochrome P450 family 19 subfamily A member 1)
- PTEN (phosphatase and tensin homolog)
- MMP7 (matrix metallopeptidase 7)
- CDX2 (caudal type homeobox 2)
- TGFB1 (transforming growth factor beta 1)
- SDC1 (syndecan 1)
- LIPH (lipase H)
- LAMC2 (laminin subunit gamma 2)
- POU5F1 (POU class 5 homeobox 1)
- S100A6 (S100 calcium binding protein A6)
- CTNNB1 (catenin beta 1)
- STK11 (serine/threonine kinase 11)
- EGFR (epidermal growth factor receptor)
- ABCC3 (ATP binding cassette subfamily C member 3)
- KRAS (KRas proto-oncogene, GTPase)
- CDH1 (cadherin 1)
- LGALS3 (galectin 3)
